Gene set: cd58
Species: Homo sapiens
Database: Harmonizome dataset GeneRIF Biological Term Annotations
Description: CD58 molecule. This gene encodes a member of the immunoglobulin superfamily. The encoded protein is a ligand of the T lymphocyte CD2 protein, and functions in adhesion and activation of T lymphocytes. The protein is localized to the plasma membrane. Alternatively spliced transcript variants have been described. [provided by RefSeq, Jan 2009] (NCBI Entrez Gene Database, 965)
Set type: biological term
Association: gene-biological term associations from literature-supported statements describing functions of genes
Measurement: association by literature curation

Genes (14):
- CD2 (CD2 molecule)
- CD58 (CD58 molecule)
- CD59 (CD59 molecule (CD59 blood group))
- CLEC16A (C-type lectin domain containing 16A)
- CXCL8 (C-X-C motif chemokine ligand 8)
- FOXP3 (forkhead box P3)
- HLA-DRA (major histocompatibility complex, class II, DR alpha)
- ICAM1 (intercellular adhesion molecule 1)
- IL2RA (interleukin 2 receptor subunit alpha)
- IL7R (interleukin 7 receptor)
- ITGAM (integrin subunit alpha M)
- ITGAX (integrin subunit alpha X)
- LGALS1 (galectin 1)
- TP53 (tumor protein p53)
